# Malpighian tubule Type I cell

Organism: Drosophila melanogaster
Source: Alliance of Genome Resources curated wild-type expression

Morphologically distinct cell type found throughout the Malpighian tubules. It is a large epithelial cell joined by septate junctions to other Type I cells, with apical microvilli and infolding of the basal membrane. There are small differences between Type I cells in different tubule segments: in the initial segment, the cells have few microvilli and are relatively narrow compared with the larger, flatter cells of the main segment. Type I cells originate from division of the ectodermal Malpighian tubules primordial cells that are found in the junction between the hindgut and midgut. Type I cell proliferation is complete by late stage 13 of embryogenesis. In the mature tubules there are on average 484 Type I cells.

Genes expressed here (7):
- aPKC (atypical protein kinase C): (embryonic stage 13, immunohistochemistry) PMID:20382220
- ct (cut): (first instar larval stage, immunohistochemistry) PMID:21799264
- Lam (Lamin): (embryonic stage 14, immunohistochemistry) PMID:20382220
- salt (salty dog): (adult stage, RNA in situ) PMID:19018044
- shg (shotgun): (embryonic stage 13, immunohistochemistry) PMID:20382220
- Vha55 (Vacuolar H[+]-ATPase 55kD subunit): (adult stage, in situ reporter) PMID:9144216
- Vha68-2 (Vacuolar H[+] ATPase 68 kDa subunit 2): (adult stage, in situ reporter) PMID:9144216

Further genes annotated to more specific terms (19):
- TkR99D (Tachykinin-like receptor at 99D)
- CapaR (Capability receptor)
- Uro (Urate oxidase)
- pnt (pointed)
- Irk3 (Inwardly rectifying potassium channel 3)
- Trpm (Transient receptor potential cation channel, subfamily M)
- bun (bunched)
- Eglp2 (Entomoglyceroporin 2)
- Ilp5 (Insulin-like peptide 5)
- Irk2 (Inwardly rectifying potassium channel 2)
- CG31272 (uncharacterized protein)
- Dh31-R (Diuretic hormone 31 Receptor)
- pHCl-2 (pH-sensitive chloride channel 2)
- sesB (stress-sensitive B)
- Mvl (Malvolio)
- Irk1 (Inwardly rectifying potassium channel 1)
- hth (homothorax)
- Eglp4 (Entomoglyceroporin 4)
- tio (tiptop)

Identifier: FBbt:00005796
Synonyms: Malpighian tubule principal cell; PC
Parent terms: is a specialized Malpighian tubule cell
Child terms with annotated genes: embryonic/larval Malpighian tubule Type I cell (7); embryonic Malpighian tubule Type I cell (1); adult Malpighian tubule principal cell (18)
